Meningitis, Pneumococcal
Homo sapiens, DisGeNET, all sources

UMLS: C0025295
Class: Disease or Syndrome

Score 0.1 to 0.3 (14):
MMP9 RELA TNF CAMP CXCL1 IL6 LGALS3 LGALS9 MMP2 NTRK2 ADAM17 ROS1 TBC1D22A STK32C

Score below 0.1, mostly text-mined (74):
TLR2 BDNF MBL2 NLRP3 CASP1 PECAM1 PRF1 IRAK4 CD276 APEX1 STS BCL2 C5 C5AR1 CASP3 COL11A1 CPB2 CRK CRYAB MAPK14 CTSB ATN1 GDNF HMGB1 IFNG
IL1A IL1B MIF MPO NFKBIE NGF P2RY6 SERPINE1 PIGR PIK3CA PIK3CB PIK3CD PIK3CG PIK3R1 PIK3R2 MAPK1 S100A8 S100A9 CCL3 ABCC8 SYT1 THPO TLR4 AIMP2 ARHGEF7
KYNU CBFA2T2 GRAP2 AKT3 FST AHSA1 MASP2 EXOC6B PPP1R13B RNF19A POLDIP2 PYCARD MBL3P DCTN4 PPP1R12C GORASP1 WNK1 CCDC33 ABCC11 RAET1E MIF-AS1 SFTPA1 SFTPA2 EGOT
